AMLEXANOX
Homo sapiens, Harmonizome dataset DGIdb Drug Targets 2026

Link: https://dgidb.org/results?searchType=drug&searchTerms=AMLEXANOX
Set type: drug
Association: protein-drug associations by data aggregation and curation
Measurement: association by data aggregation

Genes (13):
IKBKE TBK1 PDE4C PKM PDE4A PDE4B PDE4D GAA NPC1 RAB9A HSP90AA1 NFE2L2 AR
